CD8+ T cell, Olfactory neuroepithelium
Homo sapiens, CellMarker 2.0

Cell Ontology: CL:0000625
Papers: Single cell analysis of olfactory neurogenesis and differentiation in adult humans. Nature neuroscience 2020 (PMID 32066986)
Tissue: Olfactory neuroepithelium
Condition: normal

Marker genes (3):
- CD3D (CD3 delta subunit of T-cell receptor complex): experiment (PMID 32066986)
- CD3E (CD3 epsilon subunit of T-cell receptor complex): experiment (PMID 32066986)
- CD8A (CD8 subunit alpha): experiment (PMID 32066986)
